Gene set: Mesangial sclerosis diffuse
Species: Homo sapiens
Database: Enrichr library Rare Diseases AutoRIF ARCHS4 Predictions
Set type: genes associated with a disease
Resource: https://amp.pharm.mssm.edu/geneshot/

Genes (200):
ABCC1, ABCD1, ABL1, ACIN1, ACTN1, ACTN4, ADAM9, AKT1, AKT1S1, ANKRD52, ANO6, AP3D1, APH1A, APLP2, ARFGAP1, ARHGAP35, ARHGEF11, ATP13A3, ATRN, B4GALT5, BAG6, BCAR1, BCL9L, BLTP2, CALR,
CAPN2, CAPNS1, CARM1, CD151, CDC42BPB, CENPB, CERS2, CHMP4B, CHPF2, CLIC4, CLPTM1, CLUH, CNOT12, COL18A1, CRIM1, CTNNA1, CTNND1, CYFIP1, DAG1, DLST, DNM2, DVL3, EHD4, EIF4G1, EPAS1,
EPS8L2, ERF, ERGIC1, EVC, FAM120A, FKBP10, FLII, FLNA, FLNB, FNDC3B, FOSL2, FURIN, GAA, GALNT2, GANAB, GBF1, GCN1, GNG12, GPR107, H6PD, HDLBP, HEG1, HNRNPUL1, HUWE1, IER3,
IL13RA1, INF2, INPPL1, INTS1, ISY1-RAB43, ITGB1, ITGB5, ITPR3, KDM5C, KHNYN, KIF1C, KIFC3, KIRREL1, LAMB1, LAMB2, LAMC1, LAMP1, LASP1, LMNA, LRP1, LRP5, LRRC59, MAFG, MAFK, MAPKAPK2,
MGAT1, MGAT4B, MINK1, MLEC, MMP14, MOGS, MPRIP, MRC2, MYH9, MYO1C, MYO1E, MYOF, NACC1, NAGLU, NCOR2, NDST1, NECTIN2, NFE2L1, NIBAN2, NOMO1, NOP9, NOTCH2, NPLOC4, NUCB1, OSMR,
P4HB, PALM2AKAP2, PCNX3, PHRF1, PI4K2B, PIEZO1, PKM, PLCB3, PLEKHM2, PLXNB2, PLXND1, PPARD, PRPF8, PRRC2A, PTK7, PVR, PXDC1, RAB11FIP5, RAB35, RAD23B, RRBP1, SBNO2, SCAF1, SDF4, SEC16A,
SEC61A1, SEPTIN9, SHB, SHC1, SLC12A4, SLC39A14, SLC39A7, SLC4A2, SMG5, SNX33, SNX9, SORBS3, SPHK1, SPSB1, SPTBN1, SUPT6H, SURF4, SZRD1, TAOK2, TBC1D2B, TBC1D9B, TGOLN2, TICAM1, TIMP2, TJP2,
TLN1, TM9SF3, TM9SF4, TMBIM1, TMEM214, TMEM63B, TNIP1, TNS3, TPCN1, TPM4, TRAM2, TRIM25, TRIO, TRIP10, TRIP12, TTYH3, U2AF2, UBE2Z, UBE3C, UBR4, UPF1, VAV2, WDR1, ZC3H7B, ZDHHC5
